annulae morphology variant WBPhenotype:0001517
Caenorhabditis elegans, WormEnrichr library Phenotypes WormBase 2018

Set type: genes associated with a phenotype

Genes (31):
adt-2, bli-1, bli-3, bli-5, calu-1, cut-6, cuti-1, dpy-10, dpy-11, dpy-13, dpy-17, dpy-18, dpy-2, dpy-3, dpy-4, dpy-5, dpy-7, dpy-8, dpy-9, duox-2, lon-1, lon-2, lon-3, nhr-25, prp-40,
rol-6, sma-2, sqt-1, sqt-2, sqt-3, trpp-3
